# Atrial Septal Defect

Organism: Homo sapiens
Source: Harmonizome dataset DisGeNET Gene-Disease Associations
Set type: disease
Association: gene-disease associations curated from genetic association studies
Measurement: genetic association by data aggregation from genome-wide association and other genetic association studies

Genes (93):
ACTC1 ACTN4 ANKRD1 ARID4B ARSD ASNS B3GLCT BDNF BMP4 CAPG CAT CCN1 CDH11 CDKL5 CITED2 CNTNAP2 CNTNAP3 COL4A1 COMT CRP CXCL8 CYP11B2 CYP1B1 CYP2E1 DGCR6
DPYSL3 EBPL ELK3 ELMOD3 FMR1 FOXC1 FOXE3 GABRQ GATA4 GATA6 GRM5 GRM7 HLA-DRB1 IL18 IL1A IL1B IL4 IL6 INTU KDM4C KLRC2 LGALS7 LGALS7B MECP2 MEFV
MMP3 MSX1 MSX2 MTHFR MYH6 MYT1L NKX2-5 NTF3 NUFIP2 OPN1SW OSR1 PAX6 PCYT1A PHB2 PITX2 PITX3 PLAC8 POMC PTEN RBM45 RELN SAA1 SAA2 SCN2A SHANK2
SHANK3 SIL1 SMS SNAP25 SOD1 STX18 SYN2 SYTL4 TBX20 TBX5 TGFB1 TLL1 TNF TNFRSF1A TPM1 TRIP12 VEGFA WNT1

Link: https://www.disgenet.org/browser/0/1/0/C0018817
